Disease: familial hemophagocytic lymphohistiocytosis 2
Species: Rattus norvegicus
Database: Alliance of Genome Resources disease annotations
Description: A hemophagocytic lymphohistiocytosis that has material basis in an autosomal recessive mutation of the PRF1 gene on chromosome 10q22.1.
Identifier: DOID:0110922
Synonyms: FHL2; HLH2; HPLH2
Parent terms: is a autosomal recessive disease; is a Familial Hemophagocytic Lymphohistiocytoses
Evidence codes: IEA electronic annotation

Associated genes (1):
- Prf1 (perforin 1): implicated via orthology, IEA based on PRF1 (Hsa), Prf1 (Mmu)
